Transcription factor: PHF1 (PHD finger protein 1)
Species: Homo sapiens
Database: ChEA3 tissue library, other lower GI
Content: genes co-expressed with the factor in samples of this tissue

Co-expressed genes (300):
MEF2D, PPP1R12C, ULK1, NISCH, PBXIP1, ABCA2, ATXN2L, TMEM94, SLC12A4, POFUT2, TRIM8, COL6A1, PFN1, TFE3, CBX7, CALCOCO1, KANK2, TOM1L2, ADGRA2, PKD1, NCOR2, LDB1, RUSC2, DOCK6, CIZ1,
ZDHHC8, ATN1, RXRB, RUSF1, QRICH1, LAMB2, COL6A2, TNPO2, CNOT12, PRRC2A, TSC22D4, MAU2, MAP7D1, CACNA1H, MAST2, SRPRA, ABL1, EEIG1, CIC, DVL3, ARHGEF1, MAN2B1, KDM6B, ARHGEF17, PIP5K1C,
ADAM33, UBE2Z, FAM219A, SREBF1, MLLT1, RAB35, SH2B2, DAB2IP, TBC1D9B, MAPKAPK2, NLGN2, YKT6, IDUA, ADAMTS10, CPSF7, TAOK2, U2AF2, SNX33, AP2M1, ARF3, SHC1, AGPAT1, ZMIZ1, BCL9L, BRSK1,
ERF, SETD1B, GANAB, SNRNP70, INPPL1, SCAP, SDF4, CRTAP, INPP5E, ZC3H7B, RAB7A, KHSRP, LENG8, SIN3B, USP20, MEGF8, NFE2L1, IP6K1, NRROS, SETD1A, LTBP3, MTCH1, SF1, TRIM26, LAMP1,
RP11-958N24.1, TRAPPC14, SRF, ADD1, ARAP1, CDC25B, CDK9, CTBP1, COLGALT1, USP19, ZNF384, RP11-343C2.11, SZRD1, CSNK1G2, DTX3, RP11-45M22.4, CTTN, NBL1, FHIP2B, TPCN1, ZBTB4, GNB1, ATF4, SLC39A7, HES4,
PKD1P1, MAP4, DMPK, TP53INP2, ZFAND3, SUPT6H, RNF44, PCNX3, SBF1, PSAP, UBAP1, TBC1D20, CHTF8, TEAD3, RHOA, PLXNB2, EIF4H, TENT4A, TSPAN17, MTSS2, CTIF, SKI, SYNGAP1, ERGIC1, TPD52L2,
RAB5B, ANKRD52, NUCB1, SQSTM1, WDR6, DBN1, MIB2, TRAF7, PPP1R18, NCOA5, EPHB4, ZNF512B, PARP10, ZNF777, TRIP10, FBRS, AKT1, UBE2Q1, RAI1, POM121, HDGF, SMTN, LZTS2, ANAPC2, CHMP4B,
DAG1, ISCU, PYGO2, ACAP3, MED15, MYO9B, APH1A, AKAP17A, GNA12, CAVIN1, MINK1, FKBP10, SEC16A, EVI5L, OAF, MTA1, SLC35B2, FLII, GATAD2A, CLPTM1, DLG4, HNRNPL, COPG1, SLC39A13, CSF1,
PSKH1, MLLT6, PKD1P6, EIF3B, PXDC1, AAMP, DHX38, HGSNAT, WDR1, TMEM214, CEP170B, TP53I11, PLXNB3, SF3A1, TSNARE1, ARHGEF40, CTSZ, TNS2, NXF1, RNF112, TMEM184B, CCAR2, BCL2L2, MLXIP, AARS1,
AEBP1, FGFR1, SCARA3, CRTC2, COTL1, MUS81, KDM5C, GPSM1, LLGL1, DENND4B, PHF2, EIF2AK1, SEC24C, RRAGA, PBX2, ZYX, NDST1, ANGPTL2, PXN, VPS39, MMP14, UBA1, CLIP2, REPIN1, TSPOAP1,
PLPPR2, MRC2, AGRN, COL5A1, PTPRS, PLCG1, ZBTB22, MAPK8IP3, TTYH3, PITPNM2, BSDC1, GJD3, IGFBP4, DCTN1, RPA1, TMEM278, CTDSP2, STK11, MAN2C1, CTSD, ARF1, ZDHHC7, IFFO1, SLC25A28, USF1,
TNK2, ANXA6, PRPF19, LGALS3BP, TCF3, PIEZO1, ALKBH5, TYK2, PLXNA1, ZER1, DGKZ, NCSTN, HCFC1, ATP8B2, PTPRA, EEF2, MIDEAS, PYGB, DLST, WBP1L, PLEKHG4, PLXND1, EHBP1L1, EPB41L1, OTUD5
